Organism: Homo sapiens
Source: miEAA, GO Annotations indirect mature

microRNAs (1050):
hsa-miR-518b, hsa-miR-520g-3p, hsa-miR-4300, hsa-miR-6736-3p, hsa-miR-892b, hsa-miR-6504-3p, hsa-miR-6507-3p, hsa-miR-151a-5p, hsa-miR-555, hsa-miR-518c-3p, hsa-miR-2467-5p, hsa-miR-181b-3p, hsa-miR-4484, hsa-miR-3153, hsa-miR-920, hsa-miR-451b, hsa-miR-6738-3p, hsa-miR-4735-5p, hsa-miR-27b-3p, hsa-miR-548az-5p, hsa-miR-5787, hsa-miR-455-3p, hsa-miR-552-5p, hsa-miR-7112-3p, hsa-miR-4255,
hsa-miR-518d-3p, hsa-miR-302d-5p, hsa-miR-491-5p, hsa-miR-339-5p, hsa-miR-4761-5p, hsa-miR-4537, hsa-miR-579-3p, hsa-miR-769-5p, hsa-miR-1908-5p, hsa-miR-6731-5p, hsa-miR-1193, hsa-miR-653-3p, hsa-miR-2392, hsa-miR-4722-5p, hsa-miR-1234-3p, hsa-miR-4473, hsa-miR-130b-3p, hsa-miR-3192-5p, hsa-miR-3679-5p, hsa-miR-8063, hsa-miR-939-5p, hsa-miR-3140-3p, hsa-miR-4770, hsa-miR-208a-5p, hsa-miR-4423-5p,
hsa-miR-4648, hsa-miR-591, hsa-miR-296-3p, hsa-miR-6838-5p, hsa-miR-454-3p, hsa-miR-4760-3p, hsa-miR-6759-5p, hsa-miR-520d-3p, hsa-miR-4725-3p, hsa-miR-582-3p, hsa-miR-6771-5p, hsa-miR-6865-5p, hsa-miR-7114-3p, hsa-miR-4692, hsa-miR-532-3p, hsa-miR-1304-3p, hsa-miR-499a-3p, hsa-miR-5009-3p, hsa-let-7g-5p, hsa-miR-27a-5p, hsa-miR-572, hsa-miR-6875-3p, hsa-miR-548aj-5p, hsa-miR-512-3p, hsa-miR-6715b-3p,
hsa-miR-4670-3p, hsa-miR-532-5p, hsa-miR-4530, hsa-miR-3925-5p, hsa-miR-6848-3p, hsa-miR-6774-5p, hsa-miR-23a-3p, hsa-miR-6876-5p, hsa-miR-5193, hsa-miR-6758-5p, hsa-miR-8083, hsa-let-7a-2-3p, hsa-miR-199a-5p, hsa-miR-128-1-5p, hsa-miR-193b-5p, hsa-miR-4731-3p, hsa-miR-518a-3p, hsa-miR-423-3p, hsa-miR-6730-3p, hsa-miR-4779, hsa-miR-513c-3p, hsa-miR-7977, hsa-miR-548an, hsa-miR-1976, hsa-miR-2110,
hsa-miR-5700, hsa-let-7g-3p, hsa-miR-629-5p, hsa-miR-3612, hsa-let-7f-5p, hsa-miR-891a-3p, hsa-miR-301a-3p, hsa-miR-378a-5p, hsa-miR-1228-3p, hsa-miR-297, hsa-miR-3619-3p, hsa-miR-548ah-3p, hsa-miR-4252, hsa-miR-6124, hsa-miR-6791-5p, hsa-miR-3646, hsa-miR-4429, hsa-miR-548x-5p, hsa-miR-3201, hsa-miR-593-3p, hsa-miR-4510, hsa-miR-501-3p, hsa-miR-24-3p, hsa-miR-4465, hsa-miR-6830-5p,
hsa-miR-151b, hsa-miR-4296, hsa-miR-509-5p, hsa-miR-655-3p, hsa-miR-4320, hsa-miR-548bb-5p, hsa-miR-122-5p, hsa-miR-4653-5p, hsa-miR-19b-3p, hsa-miR-512-5p, hsa-miR-934, hsa-miR-7847-3p, hsa-miR-32-5p, hsa-miR-6833-5p, hsa-miR-4267, hsa-miR-1236-3p, hsa-miR-3170, hsa-miR-588, hsa-miR-765, hsa-miR-551b-5p, hsa-miR-6501-3p, hsa-miR-452-3p, hsa-miR-769-3p, hsa-miR-143-5p, hsa-miR-548aq-5p,
hsa-miR-3127-3p, hsa-miR-6867-5p, hsa-miR-34c-5p, hsa-miR-9-5p, hsa-miR-3622b-5p, hsa-miR-4688, hsa-miR-3151-5p, hsa-miR-1252-3p, hsa-miR-664b-3p, hsa-miR-6760-3p, hsa-miR-137-3p, hsa-let-7b-3p, hsa-miR-377-3p, hsa-miR-18a-5p, hsa-miR-130a-3p, hsa-miR-548ak, hsa-miR-4793-5p, hsa-miR-3938, hsa-miR-4463, hsa-miR-5590-3p, hsa-miR-98-5p, hsa-miR-6753-5p, hsa-miR-4728-5p, hsa-miR-5583-3p, hsa-miR-5591-5p,
hsa-miR-4720-5p, hsa-miR-4668-5p, hsa-miR-6768-3p, hsa-miR-5698, hsa-miR-708-3p, hsa-miR-6794-3p, hsa-miR-7158-3p, hsa-miR-3159, hsa-miR-624-5p, hsa-miR-4786-5p, hsa-miR-3973, hsa-miR-335-5p, hsa-miR-4701-5p, hsa-miR-490-5p, hsa-miR-760, hsa-miR-383-3p, hsa-miR-4322, hsa-miR-4709-3p, hsa-miR-5000-5p, hsa-miR-608, hsa-miR-4277, hsa-miR-935, hsa-miR-4434, hsa-miR-6890-5p, hsa-miR-5681a,
hsa-miR-6740-5p, hsa-miR-8085, hsa-miR-124-3p, hsa-miR-424-5p, hsa-miR-4435, hsa-miR-520a-3p, hsa-miR-570-3p, hsa-miR-8065, hsa-miR-5694, hsa-miR-1180-5p, hsa-miR-30a-3p, hsa-miR-28-5p, hsa-let-7c-5p, hsa-miR-182-5p, hsa-let-7a-5p, hsa-miR-5189-3p, hsa-miR-548aw, hsa-miR-30b-5p, hsa-miR-5007-3p, hsa-miR-3065-5p, hsa-miR-3921, hsa-miR-6842-3p, hsa-miR-4716-5p, hsa-miR-6754-5p, hsa-miR-548i,
hsa-miR-5011-5p, hsa-miR-548h-3p, hsa-miR-3117-3p, hsa-miR-4517, hsa-miR-6743-5p, hsa-miR-548j-5p, hsa-miR-944, hsa-miR-491-3p, hsa-miR-5699-3p, hsa-miR-4733-3p, hsa-miR-424-3p, hsa-miR-6778-5p, hsa-miR-4753-5p, hsa-miR-6827-5p, hsa-miR-411-3p, hsa-miR-25-3p, hsa-miR-196a-5p, hsa-miR-545-3p, hsa-miR-539-5p, hsa-miR-301b-3p, hsa-miR-4430, hsa-miR-4298, hsa-miR-516b-5p, hsa-miR-1285-3p, hsa-miR-320d,
hsa-miR-6732-3p, hsa-miR-6889-3p, hsa-miR-129-1-3p, hsa-miR-1233-5p, hsa-miR-548ae-3p, hsa-miR-875-3p, hsa-miR-155-3p, hsa-miR-7152-5p, hsa-miR-8064, hsa-miR-4643, hsa-miR-6847-5p, hsa-miR-595, hsa-miR-3688-3p, hsa-miR-1256, hsa-miR-6779-5p, hsa-miR-548j-3p, hsa-miR-505-5p, hsa-miR-1261, hsa-let-7a-3p, hsa-miR-6726-5p, hsa-miR-1224-3p, hsa-miR-32-3p, hsa-miR-3148, hsa-miR-4457, hsa-miR-4724-5p,
hsa-miR-217-5p, hsa-miR-4664-5p, hsa-miR-3176, hsa-miR-5093, hsa-miR-664a-5p, hsa-miR-133b, hsa-miR-4533, hsa-miR-3165, hsa-miR-5008-3p, hsa-miR-4284, hsa-miR-506-3p, hsa-miR-376a-5p, hsa-miR-4418, hsa-miR-4433a-3p, hsa-miR-6739-5p, hsa-miR-548h-5p, hsa-miR-4789-5p, hsa-miR-199b-5p, hsa-miR-4682, hsa-miR-6085, hsa-miR-3120-3p, hsa-miR-3614-5p, hsa-miR-4262, hsa-miR-543, hsa-miR-548c-3p,
hsa-miR-2054, hsa-miR-1277-5p, hsa-miR-548a-5p, hsa-miR-1260b, hsa-miR-4516, hsa-miR-6730-5p, hsa-miR-3133, hsa-miR-367-5p, hsa-miR-99b-3p, hsa-miR-150-5p, hsa-miR-6893-5p, hsa-miR-7106-5p, hsa-miR-6745, hsa-miR-4453, hsa-miR-6500-3p, hsa-miR-4791, hsa-miR-18a-3p, hsa-miR-635, hsa-miR-548x-3p, hsa-miR-5186, hsa-miR-3666, hsa-miR-548ab, hsa-miR-548ay-5p, hsa-miR-6884-5p, hsa-miR-4486,
hsa-miR-8055, hsa-miR-6747-3p, hsa-miR-92b-3p, hsa-miR-4519, hsa-miR-567, hsa-miR-302e, hsa-miR-6721-5p, hsa-miR-26a-1-3p, hsa-miR-181a-5p, hsa-miR-548a-3p, hsa-miR-624-3p, hsa-miR-302b-5p, hsa-miR-501-5p, hsa-miR-1910-5p, hsa-miR-7-5p, hsa-miR-7107-5p, hsa-miR-3649, hsa-miR-205-5p, hsa-miR-4462, hsa-miR-2277-3p, hsa-miR-144-3p, hsa-miR-6812-5p, hsa-miR-520d-5p, hsa-miR-4525, hsa-miR-3664-3p,
hsa-miR-371a-5p, hsa-miR-1303, hsa-miR-3151-3p, hsa-miR-22-3p, hsa-miR-1908-3p, hsa-miR-30d-3p, hsa-miR-140-5p, hsa-miR-197-3p, hsa-miR-4781-3p, hsa-miR-4801, hsa-miR-652-3p, hsa-miR-200a-3p, hsa-miR-888-3p, hsa-miR-6872-3p, hsa-miR-3178, hsa-miR-498-5p, hsa-miR-451a, hsa-miR-3941, hsa-miR-3132, hsa-miR-612, hsa-miR-1268b, hsa-miR-183-5p, hsa-miR-663a, hsa-miR-6819-5p, hsa-miR-425-5p,
hsa-miR-203a-5p, hsa-miR-3139, hsa-miR-5692c, hsa-miR-5006-3p, hsa-miR-29a-3p, hsa-miR-5589-3p, hsa-miR-6765-3p, hsa-miR-4508, hsa-miR-186-5p, hsa-miR-5706, hsa-miR-520h, hsa-miR-3675-5p, hsa-miR-372-5p, hsa-miR-218-5p, hsa-miR-1185-1-3p, hsa-miR-4756-3p, hsa-miR-7703, hsa-miR-6815-5p, hsa-miR-539-3p, hsa-miR-4755-3p, hsa-miR-6821-5p, hsa-miR-4421, hsa-miR-548ad-3p, hsa-miR-6737-5p, hsa-miR-4799-5p,
hsa-miR-3914, hsa-miR-6849-3p, hsa-miR-607, hsa-miR-302c-5p, hsa-miR-19a-3p, hsa-miR-759, hsa-miR-6792-3p, hsa-miR-1302, hsa-miR-744-3p, hsa-miR-193b-3p, hsa-miR-1909-3p, hsa-miR-3124-3p, hsa-miR-4303, hsa-miR-5697, hsa-miR-4651, hsa-miR-4639-5p, hsa-miR-548f-3p, hsa-miR-6129, hsa-miR-6780b-5p, hsa-miR-6743-3p, hsa-miR-6127, hsa-miR-3116, hsa-miR-30e-5p, hsa-miR-3187-3p, hsa-miR-1276,
hsa-miR-545-5p, hsa-miR-504-3p, hsa-miR-4796-3p, hsa-miR-616-5p, hsa-miR-153-3p, hsa-miR-574-3p, hsa-miR-20a-5p, hsa-miR-574-5p, hsa-miR-6737-3p, hsa-miR-363-3p, hsa-miR-1273h-5p, hsa-miR-3667-5p, hsa-miR-4784, hsa-miR-30c-5p, hsa-miR-1827, hsa-miR-371b-5p, hsa-miR-5192, hsa-miR-106b-3p, hsa-miR-483-5p, hsa-miR-6088, hsa-miR-519b-3p, hsa-miR-3161, hsa-miR-582-5p, hsa-miR-30b-3p, hsa-miR-3160-3p,
hsa-miR-96-3p, hsa-miR-1207-5p, hsa-miR-4727-5p, hsa-miR-5689, hsa-miR-3606-3p, hsa-miR-6742-5p, hsa-miR-16-5p, hsa-miR-3672, hsa-miR-106a-3p, hsa-miR-139-5p, hsa-miR-214-5p, hsa-miR-552-3p, hsa-miR-877-3p, hsa-miR-1305, hsa-miR-4301, hsa-miR-6868-3p, hsa-let-7i-5p, hsa-miR-3924, hsa-miR-31-5p, hsa-miR-1911-5p, hsa-miR-873-5p, hsa-miR-766-5p, hsa-miR-485-5p, hsa-miR-544a, hsa-miR-548e-5p,
hsa-miR-3202, hsa-miR-4265, hsa-miR-6817-3p, hsa-miR-20b-5p, hsa-miR-4738-5p, hsa-miR-3135b, hsa-miR-101-5p, hsa-miR-4793-3p, hsa-miR-223-5p, hsa-miR-1180-3p, hsa-miR-4538, hsa-miR-8066, hsa-miR-625-5p, hsa-miR-548s, hsa-miR-889-3p, hsa-miR-511-5p, hsa-miR-4787-5p, hsa-miR-515-3p, hsa-miR-4769-3p, hsa-miR-6787-5p, hsa-miR-6788-5p, hsa-miR-548az-3p, hsa-miR-409-3p, hsa-miR-342-3p, hsa-miR-142-3p,
hsa-miR-6499-3p, hsa-miR-764, hsa-miR-302c-3p, hsa-miR-4477b, hsa-miR-548z, hsa-miR-576-5p, hsa-miR-1197, hsa-miR-6770-5p, hsa-miR-603, hsa-miR-6746-5p, hsa-miR-4500, hsa-miR-660-3p, hsa-miR-4292, hsa-miR-1283, hsa-miR-363-5p, hsa-miR-519d-3p, hsa-miR-5000-3p, hsa-miR-7159-5p, hsa-miR-181b-2-3p, hsa-miR-372-3p, hsa-miR-891b, hsa-miR-6787-3p, hsa-miR-6860, hsa-miR-6859-5p, hsa-miR-423-5p,
hsa-miR-548ae-5p, hsa-miR-4524a-3p, hsa-miR-6890-3p, hsa-miR-505-3p, hsa-miR-4420, hsa-miR-1292-3p, hsa-miR-20a-3p, hsa-miR-5696, hsa-miR-1-5p, hsa-miR-33a-3p, hsa-miR-8084, hsa-miR-4447, hsa-miR-524-5p, hsa-miR-96-5p, hsa-miR-3659, hsa-miR-1238-5p, hsa-miR-3065-3p, hsa-miR-6728-3p, hsa-miR-548d-3p, hsa-miR-4695-3p, hsa-miR-584-3p, hsa-miR-335-3p, hsa-miR-29a-5p, hsa-miR-410-3p, hsa-miR-548l,
hsa-miR-92a-3p, hsa-miR-548e-3p, hsa-miR-302d-3p, hsa-miR-3689a-3p, hsa-miR-8485, hsa-miR-4762-3p, hsa-miR-519c-3p, hsa-miR-6790-5p, hsa-miR-651-5p, hsa-miR-568, hsa-miR-4742-5p, hsa-miR-3613-3p, hsa-miR-6079, hsa-miR-4270, hsa-miR-329-5p, hsa-miR-93-5p, hsa-miR-329-3p, hsa-miR-1537-3p, hsa-miR-3190-5p, hsa-miR-3689d, hsa-miR-3908, hsa-miR-4635, hsa-miR-33b-3p, hsa-miR-600, hsa-miR-181b-5p,
hsa-miR-6077, hsa-miR-7162-3p, hsa-miR-15a-5p, hsa-miR-3916, hsa-miR-5197-5p, hsa-miR-4804-3p, hsa-miR-4773, hsa-miR-6888-5p, hsa-miR-605-3p, hsa-miR-5683, hsa-miR-433-3p, hsa-miR-4496, hsa-miR-4261, hsa-miR-380-3p, hsa-miR-4657, hsa-miR-6780b-3p, hsa-miR-4714-5p, hsa-miR-1206, hsa-miR-6775-5p, hsa-miR-95-5p, hsa-miR-8057, hsa-miR-1299, hsa-miR-5004-3p, hsa-miR-141-3p, hsa-miR-4695-5p,
hsa-miR-4263, hsa-miR-6747-5p, hsa-miR-548aj-3p, hsa-miR-1226-3p, hsa-miR-6780a-3p, hsa-miR-3074-5p, hsa-miR-3609, hsa-miR-4712-3p, hsa-miR-6727-3p, hsa-miR-3169, hsa-miR-548ar-5p, hsa-miR-30c-1-3p, hsa-miR-4723-5p, hsa-miR-6878-3p, hsa-miR-1246, hsa-miR-500a-5p, hsa-miR-500a-3p, hsa-miR-377-5p, hsa-miR-4768-3p, hsa-miR-374a-5p, hsa-miR-1245b-3p, hsa-miR-4654, hsa-miR-664a-3p, hsa-miR-3529-3p, hsa-miR-338-5p,
hsa-miR-3913-5p, hsa-miR-374c-5p, hsa-miR-3115, hsa-miR-6133, hsa-miR-4717-5p, hsa-miR-519e-3p, hsa-miR-3974, hsa-miR-4665-3p, hsa-miR-132-3p, hsa-miR-3156-3p, hsa-miR-4514, hsa-miR-548c-5p, hsa-miR-4680-5p, hsa-miR-4311, hsa-miR-499b-3p, hsa-miR-4468, hsa-miR-6776-3p, hsa-miR-1185-2-3p, hsa-miR-497-5p, hsa-miR-6835-3p, hsa-miR-6132, hsa-miR-4424, hsa-miR-29b-2-5p, hsa-miR-197-5p, hsa-miR-127-5p,
hsa-miR-194-5p, hsa-miR-4758-3p, hsa-miR-3184-3p, hsa-miR-510-3p, hsa-miR-6797-5p, hsa-miR-577, hsa-miR-6502-3p, hsa-miR-340-5p, hsa-miR-3934-3p, hsa-miR-4684-5p, hsa-miR-6808-5p, hsa-miR-125a-3p, hsa-miR-1229-5p, hsa-miR-6749-3p, hsa-miR-27a-3p, hsa-miR-502-3p, hsa-miR-493-5p, hsa-miR-3942-3p, hsa-miR-324-5p, hsa-miR-3190-3p, hsa-miR-5692a, hsa-miR-1185-5p, hsa-miR-1247-3p, hsa-miR-122b-5p, hsa-miR-6871-5p,
hsa-miR-559, hsa-miR-328-3p, hsa-miR-548bb-3p, hsa-miR-511-3p, hsa-miR-4795-5p, hsa-miR-520c-3p, hsa-miR-6807-3p, hsa-miR-192-5p, hsa-miR-6073, hsa-miR-330-3p, hsa-miR-7111-5p, hsa-miR-6785-5p, hsa-miR-148b-3p, hsa-miR-548o-5p, hsa-miR-548am-3p, hsa-miR-6783-5p, hsa-miR-4704-3p, hsa-miR-5010-3p, hsa-miR-623, hsa-miR-548ac, hsa-miR-181d-5p, hsa-miR-1911-3p, hsa-miR-7155-5p, hsa-miR-615-3p, hsa-miR-215-5p,
hsa-miR-331-3p, hsa-miR-150-3p, hsa-miR-627-3p, hsa-miR-6832-3p, hsa-miR-4278, hsa-miR-4455, hsa-miR-3934-5p, hsa-miR-509-3-5p, hsa-miR-6789-3p, hsa-miR-6828-5p, hsa-miR-222-3p, hsa-miR-193a-3p, hsa-miR-5189-5p, hsa-miR-6817-5p, hsa-miR-4759, hsa-miR-4794, hsa-miR-874-3p, hsa-miR-1207-3p, hsa-miR-16-2-3p, hsa-miR-298, hsa-miR-6883-5p, hsa-miR-3614-3p, hsa-miR-6770-3p, hsa-miR-373-5p, hsa-miR-22-5p,
hsa-miR-6090, hsa-miR-5090, hsa-miR-155-5p, hsa-miR-7157-3p, hsa-miR-4295, hsa-miR-5196-3p, hsa-miR-485-3p, hsa-miR-4758-5p, hsa-miR-744-5p, hsa-miR-4464, hsa-miR-548y, hsa-miR-375-3p, hsa-miR-3163, hsa-miR-3922-3p, hsa-miR-30c-2-3p, hsa-miR-6722-3p, hsa-miR-5187-5p, hsa-miR-4505, hsa-miR-650, hsa-miR-3157-5p, hsa-miR-6792-5p, hsa-miR-4763-3p, hsa-miR-1-3p, hsa-miR-6756-5p, hsa-miR-409-5p,
hsa-miR-520f-3p, hsa-miR-4782-5p, hsa-miR-556-5p, hsa-miR-548am-5p, hsa-let-7d-5p, hsa-miR-7111-3p, hsa-miR-128-3p, hsa-miR-6781-3p, hsa-miR-6856-5p, hsa-miR-3121-5p, hsa-miR-4436a, hsa-miR-149-5p, hsa-miR-200b-5p, hsa-miR-1297, hsa-miR-3663-5p, hsa-miR-4671-3p, hsa-miR-4441, hsa-miR-541-5p, hsa-miR-6768-5p, hsa-miR-6840-3p, hsa-miR-6821-3p, hsa-miR-346, hsa-miR-196a-3p, hsa-miR-195-5p, hsa-miR-320a-3p,
hsa-miR-516a-5p, hsa-miR-548g-5p, hsa-miR-3910, hsa-miR-6131, hsa-miR-1290, hsa-miR-149-3p, hsa-miR-103a-3p, hsa-miR-190a-3p, hsa-miR-8081, hsa-miR-6777-3p, hsa-miR-101-3p, hsa-miR-422a, hsa-miR-583, hsa-miR-3125, hsa-miR-2682-3p, hsa-miR-1248, hsa-miR-30d-5p, hsa-miR-1249-5p, hsa-miR-661, hsa-miR-203b-3p, hsa-miR-3667-3p, hsa-miR-766-3p, hsa-miR-548as-5p, hsa-miR-4271, hsa-miR-6870-5p,
hsa-miR-665, hsa-miR-5002-5p, hsa-miR-3652, hsa-miR-3620-3p, hsa-miR-561-5p, hsa-miR-6501-5p, hsa-miR-548b-5p, hsa-miR-488-3p, hsa-miR-221-3p, hsa-miR-6811-3p, hsa-miR-616-3p, hsa-miR-125b-2-3p, hsa-miR-10a-5p, hsa-miR-142-5p, hsa-miR-659-3p, hsa-miR-5582-3p, hsa-miR-4665-5p, hsa-miR-4467, hsa-miR-4476, hsa-miR-519a-3p, hsa-miR-6820-5p, hsa-miR-6851-5p, hsa-let-7f-1-3p, hsa-miR-181c-5p, hsa-miR-513a-3p,
hsa-miR-4724-3p, hsa-miR-6086, hsa-miR-888-5p, hsa-miR-4257, hsa-miR-29c-3p, hsa-miR-4511, hsa-miR-6825-5p, hsa-miR-520b-3p, hsa-miR-4458, hsa-miR-379-3p, hsa-miR-562, hsa-miR-3122, hsa-miR-6516-5p, hsa-miR-3158-5p, hsa-miR-6809-5p, hsa-miR-4757-5p, hsa-miR-138-5p, hsa-miR-6748-3p, hsa-miR-5703, hsa-miR-640, hsa-miR-1255a, hsa-miR-1250-5p, hsa-miR-30e-3p, hsa-miR-219a-5p, hsa-miR-222-5p,
hsa-let-7e-5p, hsa-miR-4700-5p, hsa-miR-6878-5p, hsa-miR-4495, hsa-miR-4306, hsa-miR-29b-3p, hsa-miR-938, hsa-miR-369-3p, hsa-miR-670-3p, hsa-miR-6740-3p, hsa-miR-200c-3p, hsa-miR-518f-3p, hsa-miR-342-5p, hsa-miR-4802-3p, hsa-miR-3617-5p, hsa-miR-34a-5p, hsa-miR-5692b, hsa-miR-4769-5p, hsa-miR-544b, hsa-miR-1468-3p, hsa-miR-548au-5p, hsa-miR-1298-5p, hsa-miR-1238-3p, hsa-let-7f-2-3p, hsa-miR-6813-5p,
hsa-miR-373-3p, hsa-miR-6843-3p, hsa-miR-4491, hsa-miR-371b-3p, hsa-miR-153-5p, hsa-miR-3064-5p, hsa-miR-1182, hsa-miR-3143, hsa-miR-140-3p, hsa-miR-5089-3p, hsa-miR-4671-5p, hsa-miR-1264, hsa-miR-214-3p, hsa-miR-513a-5p, hsa-miR-302b-3p, hsa-miR-548w, hsa-miR-129-5p, hsa-miR-4658, hsa-miR-374b-5p, hsa-miR-6779-3p, hsa-miR-887-5p, hsa-miR-3187-5p, hsa-miR-6864-3p, hsa-miR-3685, hsa-miR-4748,
hsa-miR-6756-3p, hsa-miR-3192-3p, hsa-miR-31-3p, hsa-miR-367-3p, hsa-miR-7152-3p, hsa-miR-6513-5p, hsa-miR-296-5p, hsa-miR-605-5p, hsa-miR-4428, hsa-miR-1237-3p, hsa-miR-2276-3p, hsa-miR-21-5p, hsa-miR-429, hsa-miR-6512-3p, hsa-miR-204-5p, hsa-miR-548aq-3p, hsa-miR-484, hsa-miR-5010-5p, hsa-miR-3606-5p, hsa-let-7b-5p, hsa-miR-302a-3p, hsa-miR-486-3p, hsa-miR-4282, hsa-miR-211-5p, hsa-miR-34b-5p,
hsa-miR-6789-5p, hsa-miR-548n, hsa-miR-10b-5p, hsa-miR-3919, hsa-miR-203a-3p, hsa-miR-6796-5p, hsa-miR-1275, hsa-miR-202-3p, hsa-miR-6733-5p, hsa-miR-4302, hsa-miR-3689b-3p, hsa-miR-520f-5p, hsa-miR-504-5p, hsa-miR-4731-5p, hsa-miR-185-5p, hsa-miR-30a-5p, hsa-miR-548f-5p, hsa-miR-1250-3p, hsa-miR-6836-5p, hsa-miR-195-3p, hsa-miR-548ad-5p, hsa-miR-4472, hsa-miR-940, hsa-miR-412-3p, hsa-miR-6799-5p,
hsa-miR-6083, hsa-miR-493-3p, hsa-miR-6790-3p, hsa-miR-6847-3p, hsa-miR-3689c, hsa-miR-548ah-5p, hsa-miR-450a-1-3p, hsa-miR-5001-3p, hsa-miR-4722-3p, hsa-miR-6895-3p, hsa-miR-548at-3p, hsa-miR-6514-3p, hsa-miR-513b-5p, hsa-miR-6165, hsa-miR-4755-5p, hsa-miR-4696, hsa-miR-548d-5p, hsa-miR-520e-3p, hsa-miR-26a-5p, hsa-miR-26b-5p, hsa-miR-708-5p, hsa-miR-3681-3p, hsa-miR-6130, hsa-miR-4772-3p, hsa-miR-200b-3p,
hsa-miR-1268a, hsa-miR-4640-3p, hsa-miR-6870-3p, hsa-miR-4691-5p, hsa-miR-106b-5p, hsa-miR-641, hsa-miR-3605-5p, hsa-miR-6720-5p, hsa-miR-548ar-3p, hsa-miR-106a-5p, hsa-miR-371a-3p, hsa-miR-876-3p, hsa-miR-2113, hsa-miR-526b-3p, hsa-miR-4698, hsa-miR-1266-5p, hsa-miR-873-3p, hsa-miR-224-5p, hsa-miR-384, hsa-miR-6855-5p, hsa-miR-6128, hsa-miR-5693, hsa-miR-4781-5p, hsa-miR-4323, hsa-miR-4645-5p,
hsa-miR-508-5p, hsa-miR-208b-5p, hsa-miR-1267, hsa-miR-15b-5p, hsa-miR-671-5p, hsa-miR-942-5p, hsa-miR-6881-3p, hsa-miR-216a-3p, hsa-miR-139-3p, hsa-miR-877-5p, hsa-miR-3150b-3p, hsa-miR-4644, hsa-miR-6744-3p, hsa-miR-4673, hsa-miR-107, hsa-miR-6886-3p, hsa-miR-186-3p, hsa-miR-6824-5p, hsa-miR-647, hsa-miR-548ap-5p, hsa-miR-143-3p, hsa-miR-3662, hsa-miR-3926, hsa-miR-522-3p, hsa-miR-6807-5p,
hsa-miR-1343-5p, hsa-miR-362-3p, hsa-miR-5584-5p, hsa-miR-421, hsa-miR-3682-3p, hsa-miR-590-3p, hsa-miR-548ay-3p, hsa-miR-98-3p, hsa-miR-4733-5p, hsa-miR-6766-5p, hsa-miR-6780a-5p, hsa-miR-4775, hsa-miR-548t-5p, hsa-miR-200a-5p, hsa-miR-3185, hsa-miR-483-3p, hsa-miR-1255b-5p, hsa-miR-17-5p, hsa-miR-6818-3p, hsa-miR-224-3p, hsa-miR-6507-5p, hsa-miR-320b, hsa-miR-320c, hsa-miR-93-3p, hsa-miR-1301-3p

microRNA set: positive regulation of protein binding (GO:0032092)
